Organism: Rattus norvegicus
Source: Rat Genome Database disease ontology annotations
Evidence codes: ISO sequence orthology

Genes annotated directly (2):
- Apoc3 (apolipoprotein C3): ISO from ClinVar PMID:24941081
- Scarb1 (scavenger receptor class B, member 1): ISO from ClinVar PMID:25741868

Further genes annotated to more specific terms (2):
- Abca1 (ATP binding cassette subfamily A member 1)
- Apoa1 (apolipoprotein A1)

Disease: cholesterol-ester transfer protein deficiency
A lipid metabolism disorder characterized by elevated levels of alpha-lipoprotein in the blood.
Identifier: DOID:0111368
Synonyms: CEPT deficiency; CETP deficiency; Cholesteryl Ester Transfer Protein Deficiency; familial hyperalphalipoproteinemia; hyperalphalipoproteinemia
Parent terms: is a Hyperlipoproteinemias
Child terms with annotated genes: apolipoprotein C-III deficiency (3)
